# Pseudoxanthoma elasticum

Organism: Homo sapiens
Source: Enrichr library Rare Diseases AutoRIF Gene Lists
Set type: genes associated with a disease
Resource: https://amp.pharm.mssm.edu/geneshot/

Genes (158):
ABCA1 ABCA10 ABCA12 ABCA3 ABCA4 ABCA6 ABCA9 ABCB5 ABCC1 ABCC11 ABCC12 ABCC2 ABCC3 ABCC5 ABCC6 ABCC6P1 ABCC6P2 ABCC8 ABCC9 ABCD2 ABO ACVR1 AGT AHSG ALPL
ANKH APOB APOE APP ARMS2 ATM BABAM2 BAD BAX BCR BMP2 BMP4 BOLL C3 C6 CA2 CAD CCNA2 CD46 CD68 CDA CDKN1A CFH CFP CFTR
CHAD CIC CMBL COL2A1 CTNS CXCL12 CXCR4 DCC ELN EMD ENPP1 ENTPD5 EPHX1 ERG FAH FBN1 FGF21 FGF23 FH FZD4 G6PD GAA GAS6 GDF2 GGCX
GLA GPI GPT GPX1 HBA2 HBB HELB HEYL HGF HNF4A HP HRC IBSP ICAM1 INHA ITCH KIT KY LAT LDLR LIF LTBP1 MAF MAL MARS1
MBP MEFV MGP MMP12 MMP2 MSX2 MTHFR MVP MYH11 MYOD1 NFE2 NIN NT5E NUCLEOLIN PCSK9 PGF PHEX PKD1 PKD2 PLAG1 PLAGL1 POLE POSTN PTH RAG1
RAN RPE RUNX2 SAMD9 SAMD9L SCD SLC20A2 SMAD2 SOD2 SOD3 SOX2 SOX9 SP1 SP3 SPARC SPP1 SREBF1 SREBF2 SRF SSB STAR STS TACSTD2 TERT TGFB1
TGFBI TNF TTK TTPA UNK VEGFA VIT VKORC1
